# chorismate metabolic process

Organism: Candida dubliniensis CD36
Source: Gene Ontology annotations
Aspect: biological process
Evidence codes: IEA electronic annotation

The chemical reactions and pathways involving chorismate, the anion of (3R-trans)-3-((1-carboxyethenyl)oxy)-4-hydroxy-1,5-cyclohexadiene-1-carboxylic acid.

Genes annotated directly (1):
- ARO7 (chorismate mutase): acts upstream of or within, IEA

Identifier: GO:0046417
Synonyms: chorismate metabolism
Parent terms: is a dicarboxylic acid metabolic process
